Gene list: negative regulation of epithelial cell differentiation
Species: Homo sapiens
Database: Harmonizome dataset GO Biological Process Annotations 2023
Description: Any process that stops, prevents, or reduces the frequency, rate or extent of epithelial cell differentiation. (Gene Ontology, GO_0030857)
Link: http://amigo.geneontology.org/amigo/term/GO_0030857
Set type: biological process
Association: gene-biological process associations from curated gene annotations
Measurement: association by literature curation

Genes (16):
GDF3, SPRED2, DLL1, SPRY1, SORD, SPRY2, IL13, OXSR1, FOXE3, ZEB1, IFNG, SPRED3, NOTCH4, CAV1, MMP9, SPRED1
